PMC7537876-pone.0240319.s003.docx-17-Quantitative RT-PCR Data For Validation Of hMSC Phenotype Normalized To Housekeeper TBP And EIF2E2 TBP
Homo sapiens, Enrichr library Rummagene transcription factors

Study: PMC7537876
Set type: gene sets mined from supplementary tables of open-access papers
Resource: https://rummagene.com/

Genes (10):
CD14 CD19 CD34 CD40 CD79A ICAM1 ITGAM NT5E PTPRC THY1
